Craniofacial Dysostosis
Homo sapiens, Harmonizome dataset DisGeNET Gene-Disease Associations

Link: https://www.disgenet.org/browser/0/1/0/C0010273
Set type: disease
Association: gene-disease associations curated from genetic association studies
Measurement: genetic association by data aggregation from genome-wide association and other genetic association studies

Genes (14):
- BGN (biglycan)
- DYRK3 (dual specificity tyrosine phosphorylation regulated kinase 3)
- FGF2 (fibroblast growth factor 2)
- FGFR1 (fibroblast growth factor receptor 1)
- FGFR2 (fibroblast growth factor receptor 2)
- FGFR3 (fibroblast growth factor receptor 3)
- GPC3 (glypican 3)
- IK (IK cytokine)
- MSX1 (msh homeobox 1)
- NPPC (natriuretic peptide C)
- NUBP2 (NUBP iron-sulfur cluster assembly factor 2, cytosolic)
- TK1 (thymidine kinase 1)
- TK2 (thymidine kinase 2)
- TKTL1 (transketolase like 1)
